BHLHE40 (basic helix-loop-helix family member e40) (part 2 of 6)
Homo sapiens, GTRD 20.06

Method: at least one ChIP-seq meta-cluster of the factor in the promoter, -1000 to +100 bp from the transcription start site

Bound genes, continued:
CDIPTOSP, CDK10, CDK11A, CDK11B, CDK12, CDK13, CDK14, CDK16, CDK17, CDK18, CDK19, CDK2, CDK20, CDK2AP2, CDK3, CDK4, CDK5, CDK5R1, CDK5RAP1, CDK5RAP2, CDK5RAP3, CDK6, CDK6-AS1, CDK7, CDK9,
CDKAL1, CDKL1, CDKL2, CDKL3, CDKL5, CDKN1A, CDKN1B, CDKN1C, CDKN2A, CDKN2AIP, CDKN2B-AS1, CDKN2C, CDKN2D, CDKN3, CDNF, CDO1, CDON, CDPF1, CDR2, CDRT15P3, CDS2, CDT1, CDV3, CDYL, CDYL-AS1,
CEACAM1, CEBPA, CEBPA-DT, CEBPB-AS1, CEBPG, CEBPZ, CECR2, CELF1, CELF2, CELF3, CELF4, CELF6, CELSR1, CELSR3, CEMP1, CENATAC, CENPA, CENPB, CENPBD1P, CENPC, CENPE, CENPF, CENPH, CENPM, CENPN,
CENPP, CENPQ, CENPS, CENPS-CORT, CENPT, CENPU, CENPV, CENPX, CEP104, CEP112, CEP120, CEP126, CEP128, CEP131, CEP135, CEP152, CEP162, CEP164, CEP170, CEP19, CEP192P1, CEP250, CEP290, CEP295, CEP350,
CEP43, CEP44, CEP55, CEP57, CEP63, CEP68, CEP72, CEP76, CEP83, CEP83-DT, CEP85, CEP85L, CEP89, CEP95, CEPT1, CERCAM, CEROX1, CERS2, CERS4, CERS5, CERS6, CES1, CETN2, CFAP100, CFAP100-DT,
CFAP119, CFAP184, CFAP184-OT1, CFAP20, CFAP20DC, CFAP210, CFAP221, CFAP251, CFAP263, CFAP276, CFAP298, CFAP298-TCP10L, CFAP36, CFAP410, CFAP418, CFAP418-AS1, CFAP43, CFAP45, CFAP52, CFAP53, CFAP54, CFAP57, CFAP65, CFAP68, CFAP69,
CFAP69P1, CFAP70, CFAP74, CFAP77, CFAP92, CFAP96, CFAP97, CFAP99, CFDP1, CFL1, CFL1P8, CFL2, CFLAR, CFLAR-AS1, CFP, CFTR, CFTR-AS2, CGB1, CGB2, CGB7, CGN, CGREF1, CGRRF1, CHAF1A, CHAF1B,
CHAMP1, CHCHD1, CHCHD10, CHCHD2, CHCHD2P1, CHCHD3, CHCHD4, CHCHD5, CHCHD6, CHCHD7, CHCT1, CHD1, CHD1L, CHD2, CHD4, CHD6, CHD7, CHD9, CHDH, CHEK1, CHEK2, CHERP, CHFR, CHGB, CHI3L2,
CHIC1, CHIC2, CHID1, CHILL1, CHIT1, CHKA, CHKB, CHKB-CPT1B, CHKB-DT, CHLSN, CHM, CHMP1A, CHMP1B, CHMP2A, CHMP2B, CHMP3, CHMP4A, CHMP4B, CHMP5, CHMP6, CHMP7, CHP1, CHPF, CHPF2, CHPT1,
CHRAC1, CHRDL1, CHRM1, CHRM2, CHRM4, CHRNA1, CHRNA2, CHRNA3, CHRNA4, CHRNA5, CHRNB2, CHRNB4, CHRNE, CHROMR, CHST1, CHST10, CHST11, CHST13, CHSY1, CHTF18, CHTF8, CHTOP, CIAO1, CIAO2A, CIAO3,
CIAPIN1, CIART, CIB1, CIB2, CIBAR1, CIBAR1-DT, CIC, CIDEB, CIDEC, CIDECP1, CIITA, CILK1, CILP, CILP2, CIMAP1B, CIMAP1C, CIMAP3, CIPC, CIRBP, CISD1, CISD2, CISD3, CISH, CISTR, CIT,
CITED1, CITED2, CIZ1, CKAP2L, CKAP4, CKAP5, CKB, CKLF, CKLF-CMTM1, CKMT2-AS1, CKS1B, CKS2, CLASP1, CLASP2, CLASRP, CLBA1, CLCF1, CLCN2, CLCN3, CLCN4, CLCN5, CLCN6, CLCN7, CLCNKA, CLCNKB,
CLDN12, CLDN14, CLDN14-AS1, CLDN18, CLDN22, CLDN3, CLDN34, CLDN4, CLDN6, CLDN7, CLDND2, CLEC10A, CLEC12A-AS1, CLEC16A, CLEC17A, CLEC2B, CLEC2D, CLEC3B, CLEC4OP, CLEC5A, CLEC7A, CLECL1P, CLGN, CLHC1, CLIC1,
CLIC2, CLIC4, CLIC5, CLINT1, CLIP1, CLIP2, CLIP4, CLK1, CLK2, CLK3, CLK4, CLMB, CLMP, CLN3, CLN5, CLN6, CLN8, CLN8-AS1, CLNS1A, CLOCK, CLP1, CLPB, CLPP, CLPS, CLPSL2,
CLPTM1, CLPTM1L, CLPX, CLSPN, CLSTN1, CLTA, CLTB, CLTC, CLTCL1, CLU, CLUH, CLUL1, CLVS2, CLXN, CLYBL, CMA1, CMBL, CMC1, CMC2, CMIP, CMKLR1, CMPK1, CMTM2, CMTM3, CMTM7,
CMTR1, CMTR2, CNBD2, CNDP2, CNEP1R1, CNGA4, CNIH1, CNIH2, CNIH3, CNKSR2, CNKSR3, CNN1, CNN2, CNN3, CNNM2, CNNM3, CNNM4, CNOT1, CNOT10, CNOT12, CNOT2, CNOT4, CNOT6, CNOT7, CNOT8,
CNOT9, CNP, CNPPD1, CNPY1, CNPY2, CNPY4, CNR1, CNR2, CNRIP1, CNST, CNTD1, CNTLN, CNTN4, CNTNAP1, CNTNAP2, CNTRL, CNTROB, COA1, COA3, COA4, COA5, COA6, COA6-AS1, COA7, COA8,
COASY, COBLL1, COG1, COG2, COG3, COG4, COG5, COG6, COG8, COIL, COL11A2, COL12A1, COL13A1, COL16A1, COL18A1, COL19A1, COL1A1, COL1A2, COL23A1, COL25A1, COL25A1-DT, COL27A1, COL4A3, COL5A1, COL6A1,
COL6A2, COL6A4P1, COL7A1, COL9A2, COL9A3, COLEC11, COLGALT1, COMMD1, COMMD10, COMMD2, COMMD3, COMMD3-BMI1, COMMD4, COMMD5, COMMD6, COMMD7, COMMD8, COMMD9, COMT, COMTD1, COP1, COP1P1, COPA, COPE, COPG1,
COPRS, COPS2, COPS3, COPS4, COPS5, COPS5P2, COPS6, COPS7A, COPS7B, COPS8, COPS8-DT, COPS9, COQ10A, COQ10B, COQ2, COQ3, COQ4, COQ5, COQ6, COQ7, COQ7-DT, COQ8A, COQ8B, COQ9, CORO1A,
CORO1B, CORO1C, CORO2A, CORO2B, CORO6, CORO7, CORO7-PAM16, COTL1, COX10, COX10-DT, COX11, COX14, COX15, COX16, COX18, COX19, COX20, COX4I1, COX4I2, COX5A, COX5B, COX6C, COX6CP18, COX6CP7, COX7A2,
COX7A2L, COX7C, COX7CP3, COX7CP4, COXFA4, COXFA4L2, COXFA4L3, CP, CPA4, CPAMD8, CPAP, CPD, CPE, CPEB1, CPEB1-AS1, CPEB2, CPEB2-DT, CPEB3, CPEB4, CPED1, CPLANE1, CPLANE2, CPLX1, CPN2, CPNE1,
CPNE6, CPNE7, CPNE8, CPOX, CPPED1, CPQ, CPS1, CPSF1, CPSF2, CPSF3, CPSF4, CPSF6, CPSF7, CPT1A, CPT1B, CPT1C, CPT2, CPTP, CPXCR1, CPZ, CR2, CR559946.2, CRABP2, CRACD, CRACDL,
CRACR2B, CRADD, CRAMP1, CRAT, CRB1, CRB3, CRBN, CRCP, CREB1, CREB3, CREB3L1, CREB3L2, CREB3L2-AS1, CREB3L3, CREB3L4, CREB5, CREBBP, CREBRF, CREBZF, CREG1, CRELD1, CRELD2, CREM, CRHR1, CRIM1,
CRIM1-DT, CRIP1, CRIP2, CRIP3, CRIPT, CRISPLD2, CRK, CRKL, CRLF1, CRLF2, CRLF3, CRLS1, CROCC, CROCCP2, CROCCP3, CRPPA-AS1, CRTAP, CRTC1, CRTC3-AS1, CRX, CRY1, CRY2, CRYAB, CRYBA2, CRYBB2P1,
CRYBG3, CRYGS, CRYL1, CRYM, CRYZL1, CS, CSAD, CSAG1, CSAG4, CSDE1, CSE1L-DT, CSF1, CSF2RA, CSF2RB, CSGALNACT1, CSGALNACT1-AS1, CSGALNACT2, CSGALNACT2-DT, CSK, CSMD1, CSMD2, CSNK1A1, CSNK1D, CSNK1E, CSNK1G1,
CSNK1G2, CSNK2A1, CSNK2A2, CSNK2A3, CSNK2B, CSP2, CSPG4P13, CSPG5, CSPP1, CSRNP1, CSRNP2, CSRP1, CSRP1-AS1, CSRP2, CST9, CSTB, CSTBP1, CSTF1, CSTF2, CSTF3, CSTF3-DT, CSTPP1, CT55, CT62, CT66,
CT75, CT83, CTAGE11P, CTAGE14P, CTB-30L5.1, CTBP1, CTBP1-DT, CTBP2, CTBS, CTCF, CTCFL, CTDNEP1, CTDP1, CTDSP1, CTDSP2, CTDSPL, CTDSPL2, CTH, CTHRC1, CTIF, CTNNA1, CTNNA1-AS1, CTNNA2, CTNNAL1, CTNNB1,
CTNNBIP1, CTNNBL1, CTNNBL1P1, CTNS, CTPS1, CTPS2, CTR9, CTRB1, CTSA, CTSB, CTSC, CTSD, CTSF, CTSH, CTSS, CTSV, CTSZ, CTTN, CTTNBP2, CTTNBP2NL, CTU2, CTXN1, CUEDC1, CUEDC2, CUL1,
CUL2, CUL3, CUL4A, CUL4B, CUL5, CUL7, CUL9, CUTA, CUTC, CUX1, CWC25, CWC27, CXADR, CXCL16, CXCL2, CXCR3, CXCR5, CXorf38, CXorf49C, CXXC4, CXXC4-AS1, CYB561, CYB561A3, CYB561D1, CYB5A,
CYB5B, CYB5D1, CYB5D2, CYB5R2, CYB5R3, CYB5R4, CYB5R5, CYBA, CYBC1, CYBRD1, CYC1, CYCS, CYFIP1, CYP1A1, CYP1B1, CYP1B1-AS1, CYP1D1P, CYP20A1, CYP26B1, CYP2E1, CYP2F1, CYP2R1, CYP2U1, CYP2W1, CYP39A1,
CYP3A5, CYP46A1, CYP4B1, CYP4F22, CYP4F26P, CYP4F35P, CYP4V2, CYP51A1, CYP51A1-AS1, CYREN, CYRIB, CYSRT1, CYSTM1, CYTH1, CYTH3, CYTH4, CYTIP, CYTOR, CZIB, CZIB-DT, D2HGDH, DAAM1, DAAM2-AS1, DAB1, DAB2,
DAB2IP, DACT1, DACT3, DACT3-AS1, DAD1, DAG1, DAGLA, DAGLB, DALRD3, DANCR, DAP, DAP3, DAPK1, DAPK3, DAPP1, DARS1-AS1, DAXX, DAZAP1, DAZAP2, DAZL, DBF4, DBI, DBIL5P, DBN1, DBNDD1,
DBNDD2, DBP, DBT, DCAF1, DCAF11, DCAF13, DCAF15, DCAF16, DCAF17, DCAF4, DCAF5, DCAF6, DCAF7, DCAF8, DCAF8-DT, DCAKD, DCBLD1, DCBLD2, DCDC1, DCHS2, DCK, DCLRE1A, DCLRE1B, DCLRE1C, DCP1A,
DCP1B, DCPH1, DCSTAMP, DCTD, DCTN1, DCTN2, DCTN4, DCTN5, DCTN6, DCTN6-DT, DCTPP1, DCUN1D1, DCUN1D2, DCUN1D3, DCUN1D4, DCUN1D5, DCXR, DCXR-DT, DDA1, DDB1, DDB2, DDHD1, DDHD1-DT, DDHD2, DDI2,
DDIAS, DDIT3, DDIT4, DDIT4-AS1, DDN, DDN-AS1, DDOST, DDR1, DDR2, DDX1, DDX10, DDX11, DDX11L10, DDX11L17, DDX11L2, DDX18, DDX19A, DDX19A-DT, DDX19B, DDX24, DDX25, DDX31, DDX39A, DDX39B, DDX39B-AS1,
DDX39BP2, DDX3X, DDX4, DDX41, DDX42, DDX46, DDX47, DDX49, DDX5, DDX51, DDX54, DDX55, DDX56, DDX59, DDX59-AS1, DDX6, DDX60L, DEAF1, DECR1, DECR2, DEDD, DEDD2, DEF6, DEF8, DEGS1,
DEGS2, DEK, DEMA1, DENND10, DENND11, DENND1A, DENND1B, DENND1C, DENND2B, DENND2C, DENND2D, DENND3, DENND3-AS1, DENND4A, DENND4B, DENND4C, DENND5A, DENND5B-AS1, DENND6A, DENND6A-DT, DENND6B, DENR, DEPDC1, DEPDC1B, DEPDC5,
DEPDC7, DEPP1, DERL1, DERL3, DES, DESI1, DESI2, DET1, DEUP1, DEXI, DFFA, DFFB, DGAT1, DGAT2, DGAT2-DT, DGCR2, DGCR6L, DGCR8, DGKA, DGKD, DGKE, DGKG, DGKH, DGKI, DGKQ,
DGKZ, DGLUCY, DGUOK, DHCR24, DHCR7, DHCR7-DT, DHDDS, DHFR2, DHH-AS1, DHODH, DHPS, DHRS1, DHRS12, DHRS13, DHRS3, DHRS4-AS1, DHRS4L2, DHRS7, DHTKD1, DHX15, DHX29, DHX30, DHX32, DHX33, DHX34,
DHX35, DHX36, DHX40, DHX57, DHX58, DHX8, DHX9, DIABLO, DIAPH1, DIAPH1-AS1, DIAPH2, DIAPH3, DICER1, DICER1-AS1, DIDO1, DIMT1, DIMT1P1, DIP2A, DIP2B, DIP2C, DIP2C-AS1, DIP2C-AS2, DIPK1A, DIPK1B, DIPK2A,
DIRC3, DIS3, DIS3L, DIS3L-AS1, DIS3L2, DISC1, DISP2, DISP3, DIXDC1, DKC1, DKFZP434A062, DKK1, DKK2, DKKL1, DLAT, DLC1, DLD, DLEU2, DLG1, DLG1-AS1, DLG2, DLG3, DLG4, DLG5, DLGAP1,
DLGAP1-AS6, DLGAP2, DLGAP4, DLGAP4-AS1, DLK2, DLL1, DLL3, DLL4, DLST, DLX1, DLX2, DLX2-DT, DLX4, DMAC2, DMAC2L, DMAP1, DMGDH, DMKN, DMP1-AS1, DMRT2, DMRTB1, DMRTC2, DMTF1, DMTF1-AS1, DMTN,
DMXL1, DMXL2, DNA2, DNAAF1, DNAAF10, DNAAF19, DNAAF2, DNAAF3, DNAAF4, DNAAF4-CCPG1, DNAAF5, DNAAF8, DNAAF9, DNAH11, DNAH14, DNAH17, DNAH2, DNAH3, DNAH5, DNAI1, DNAI2, DNAI3, DNAI4, DNAJA1, DNAJA2,
DNAJA2-DT, DNAJA3, DNAJB1, DNAJB11, DNAJB12, DNAJB13, DNAJB14, DNAJB2, DNAJB3, DNAJB4, DNAJB5, DNAJB5-DT, DNAJB6, DNAJB9, DNAJC1, DNAJC10, DNAJC11, DNAJC12, DNAJC13, DNAJC14, DNAJC16, DNAJC17, DNAJC19, DNAJC2, DNAJC21,
DNAJC24, DNAJC25, DNAJC25-GNG10, DNAJC27, DNAJC27-AS1, DNAJC28, DNAJC3, DNAJC3-DT, DNAJC30, DNAJC5, DNAJC6, DNAJC7, DNAJC8, DNAJC9-AS1, DNAL4, DNASE1, DNASE2, DNHD1, DNLZ, DNM1, DNM1L, DNM2, DNMBP, DNMT1, DNMT3A,
DNMT3B, DNPEP, DNPEP-AS1, DNPH1, DNTTIP1, DNTTIP2, DOC2A, DOCK10, DOCK11, DOCK2, DOCK3, DOCK4, DOCK5, DOCK6, DOCK7, DOCK7-DT, DOCK8, DOHH, DOK1, DOK3, DOK4, DOK7, DOLK, DONSON, DOP1A,
DOP1B, DOT1L, DOT1L-AS1, DPCD, DPEP1, DPEP2NB, DPEP3, DPF1, DPF3, DPH1, DPH3, DPH6, DPH6-DT, DPH7, DPM1, DPM2, DPM3, DPP3, DPP4, DPP6, DPP7, DPP8, DPP9, DPRXP4, DPY19L1,
DPY19L2, DPY19L2P2, DPY19L2P4, DPY19L3, DPY19L3-DT, DPY19L4, DPY30, DPYD, DPYSL2, DPYSL3, DPYSL5, DR1, DRAM1, DRAM2, DRAP1, DRAXIN, DRC3, DRC4, DRC8, DRC9, DRD2, DRD4, DRG1, DRG2, DROSHA,
DRP2, DSC2, DSCAM, DSCAML1, DSCR4, DSCR8, DSCR9, DSE, DSEL-AS1, DSN1, DSP, DSP-AS1, DST, DSTN, DSTYK, DTD1, DTHD1, DTL, DTNA, DTNB, DTNBP1, DTWD1, DTWD2, DTX1, DTX3,
DTX3L, DTX4, DTYMK, DUBR, DUS1L, DUS2, DUS3L, DUS4L, DUSP1, DUSP10, DUSP11, DUSP13B, DUSP14, DUSP15, DUSP16, DUSP2, DUSP21, DUSP22, DUSP23, DUSP28, DUSP3, DUSP4, DUSP5, DUSP7, DUSP8,
DUSP9, DUT, DUT-AS1, DUX4L16, DUX4L18, DUX4L26, DUX4L31, DUX4L33, DUX4L45, DVL1, DVL2, DVL3, DXO, DYM, DYNC1H1, DYNC1I2, DYNC1LI1, DYNC1LI2, DYNC1LI2-DT, DYNC2H1, DYNC2I1, DYNC2I2, DYNLL1, DYNLL2-DT, DYNLRB1,
DYNLRB2, DYNLT2, DYNLT4, DYRK1A, DYRK1B, DYRK2, DYRK3, DYRK4, DZIP1L, E2F1, E2F3, E2F4, E2F5, E2F6, E2F7, E4F1, EARS2, EBAG9, EBF1, EBF4, EBLN3P, EBNA1BP2, EBP, ECE1, ECE1-AS1,
ECE2, ECEL1P2, ECH1, ECHDC1, ECHDC2, ECHDC3, ECI1, ECI2, ECI2-DT, ECPAS, ECSIT, EDAR, EDC4, EDEM1, EDEM2, EDF1, EDN1, EDRF1, EDRF1-DT, EEA1, EED, EEF1A1, EEF1A1P23, EEF1A1P46, EEF1A2,
EEF1AKMT2, EEF1B2, EEF1D, EEF2, EEF2K, EEF2KMT, EEFSEC, EEIG2, EEPD1, EFCAB10, EFCAB12, EFCAB13, EFCAB14, EFCAB14-AS1, EFCAB6, EFCAB6-DT, EFCAB7, EFEMP2, EFHB, EFHC1, EFHD1, EFHD2, EFL1, EFNA1, EFNA3,
EFNA4, EFNA4-EFNA3, EFNA5, EFNB1, EFNB3, EFTUD2, EGFL7, EGFL8, EGFLAM-AS4, EGFLAM-AS5, EGFR, EGFR-AS1, EGLN1, EGLN2, EGLN3, EGOT, EGR1, EGR2, EGR4, EHBP1, EHBP1L1, EHD1, EHD2, EHHADH, EHMT1,
EHMT2, EI24, EID1, EID2B, EID3, EIF1, EIF1AD, EIF1AX, EIF1B, EIF2A, EIF2AK1, EIF2AK2, EIF2AK3, EIF2AK3-DT, EIF2AK4, EIF2B1, EIF2B3, EIF2B4, EIF2B5, EIF2D, EIF2S1, EIF2S3, EIF3A, EIF3B, EIF3D,
EIF3E, EIF3F, EIF3G, EIF3H, EIF3J-DT, EIF3K, EIF3M, EIF4A1, EIF4A2, EIF4A3, EIF4B, EIF4E, EIF4E1B, EIF4E2, EIF4E3, EIF4EBP1, EIF4EBP3, EIF4ENIF1, EIF4G1, EIF4G2, EIF4G3, EIF4H, EIF5, EIF5A, EIF5A2,
EIF5B, EIF6, ELAC1, ELAC2, ELAPOR1, ELAVL1, ELAVL2, ELF1, ELF2, ELF3, ELF4, ELFN1-AS1, ELFN2, ELK1, ELK3, ELK4, ELL, ELL2, ELL2P2, ELL3, ELMO1, ELMO2, ELMO3, ELMOD1, ELMOD3,
ELN, ELN-AS1, ELOA, ELOA-AS1, ELOB, ELOBP2, ELOC, ELOF1, ELOVL1, ELOVL2-AS1, ELOVL4, ELOVL6, ELOVL7, ELP1, ELP2, ELP3, ELP5, ELP6, EMBP1, EMC1, EMC1-AS1, EMC10, EMC2, EMC3, EMC4,
EMC6, EMC7, EMC8, EMD, EME1, EME2, EMG1, EMG1-1, EMILIN1, EMILIN2, EML1, EML2, EML3, EML4, EML5, EML6, EMP1, EMP2, EMP3, EMSY, EMX1, EMX2, EN1, EN2, EN2-DT,
ENAH, ENC1, ENDOG, ENDOU, ENDOV, ENG, ENGASE, ENHO, ENKD1, ENKUR, ENO1, ENO1-AS1, ENO2, ENO3, ENO4, ENOPH1, ENPP2, ENPP3, ENPP5, ENPP7, ENPP7P2, ENPP7P4, ENSA, ENSG00000004866, ENSG00000063587,
ENSG00000064489, ENSG00000100101, ENSG00000103472, ENSG00000105793, ENSG00000105889, ENSG00000111850, ENSG00000115239, ENSG00000118976, ENSG00000119812, ENSG00000120341, ENSG00000120709, ENSG00000124224, ENSG00000124593, ENSG00000130703, ENSG00000133808, ENSG00000133961, ENSG00000137843, ENSG00000139323, ENSG00000140650, ENSG00000141858, ENSG00000141979, ENSG00000142539, ENSG00000144455, ENSG00000144785, ENSG00000145075,
ENSG00000145391, ENSG00000145979, ENSG00000146521, ENSG00000148362, ENSG00000149557, ENSG00000151067, ENSG00000151327, ENSG00000156273, ENSG00000158169, ENSG00000159216, ENSG00000159239, ENSG00000159712, ENSG00000163156, ENSG00000163602, ENSG00000164053, ENSG00000165121, ENSG00000166272, ENSG00000167774, ENSG00000167807, ENSG00000168852, ENSG00000169084, ENSG00000169093, ENSG00000169253, ENSG00000170919, ENSG00000171570,
ENSG00000172014, ENSG00000173366, ENSG00000174840, ENSG00000174977, ENSG00000176124, ENSG00000176510, ENSG00000176700, ENSG00000176882, ENSG00000176912, ENSG00000176998, ENSG00000177337, ENSG00000177418, ENSG00000177776, ENSG00000177822, ENSG00000178636, ENSG00000178660, ENSG00000178734, ENSG00000178882, ENSG00000179082, ENSG00000180071, ENSG00000180385, ENSG00000181101, ENSG00000181135, ENSG00000181222, ENSG00000181977,
ENSG00000182621, ENSG00000182814, ENSG00000182912, ENSG00000184220, ENSG00000184414, ENSG00000185041, ENSG00000185221, ENSG00000186076, ENSG00000186184, ENSG00000186301, ENSG00000186448, ENSG00000186940, ENSG00000187695, ENSG00000187952, ENSG00000188002, ENSG00000188185, ENSG00000188801, ENSG00000188850, ENSG00000196295, ENSG00000196593, ENSG00000196605, ENSG00000196741, ENSG00000196826, ENSG00000196951, ENSG00000197099,
ENSG00000197182, ENSG00000197536, ENSG00000197744, ENSG00000197912, ENSG00000197943, ENSG00000197991, ENSG00000198106, ENSG00000198211, ENSG00000198277, ENSG00000198526, ENSG00000198618, ENSG00000198948, ENSG00000200084, ENSG00000202360, ENSG00000203307, ENSG00000203321, ENSG00000203363, ENSG00000203414, ENSG00000203441, ENSG00000203497, ENSG00000203709, ENSG00000203761, ENSG00000203804, ENSG00000204055, ENSG00000204060,
ENSG00000204253, ENSG00000204365, ENSG00000204434, ENSG00000204685, ENSG00000204709, ENSG00000204791, ENSG00000204860, ENSG00000205361, ENSG00000205534, ENSG00000205622, ENSG00000206120, ENSG00000206145, ENSG00000206549, ENSG00000206828, ENSG00000212743, ENSG00000212789, ENSG00000212978, ENSG00000213025, ENSG00000213061, ENSG00000213080, ENSG00000213082, ENSG00000213144, ENSG00000213160, ENSG00000213189, ENSG00000213204,
ENSG00000213228, ENSG00000213279, ENSG00000213539, ENSG00000213560, ENSG00000213630, ENSG00000213711, ENSG00000213783, ENSG00000213888, ENSG00000213904, ENSG00000213962, ENSG00000213985, ENSG00000213999, ENSG00000214018, ENSG00000214132, ENSG00000214145, ENSG00000214265, ENSG00000214298, ENSG00000214330, ENSG00000214439, ENSG00000214460, ENSG00000214533, ENSG00000214534, ENSG00000214559, ENSG00000214657, ENSG00000214815,
ENSG00000214888, ENSG00000214900, ENSG00000214975, ENSG00000215006, ENSG00000215023, ENSG00000215067, ENSG00000215086, ENSG00000215105, ENSG00000215154, ENSG00000215158, ENSG00000215165, ENSG00000215353, ENSG00000215367, ENSG00000215440, ENSG00000215447, ENSG00000215448, ENSG00000215483, ENSG00000215512, ENSG00000215571, ENSG00000215790, ENSG00000215802, ENSG00000215878, ENSG00000216285, ENSG00000216439, ENSG00000216624,
ENSG00000217159, ENSG00000217372, ENSG00000217801, ENSG00000217825, ENSG00000217950, ENSG00000218018, ENSG00000218175, ENSG00000218180, ENSG00000218189, ENSG00000218350, ENSG00000218996, ENSG00000219159, ENSG00000219491, ENSG00000219669, ENSG00000219681, ENSG00000219928, ENSG00000220204, ENSG00000220267, ENSG00000220378, ENSG00000220515, ENSG00000220583, ENSG00000220745, ENSG00000220804, ENSG00000220871, ENSG00000220908,
ENSG00000221990, ENSG00000223282, ENSG00000223398, ENSG00000223473, ENSG00000223485, ENSG00000223495, ENSG00000223508, ENSG00000223511, ENSG00000223546, ENSG00000223559, ENSG00000223631, ENSG00000223635, ENSG00000223650, ENSG00000223725, ENSG00000223734, ENSG00000223745, ENSG00000223749, ENSG00000223768, ENSG00000223782, ENSG00000223797, ENSG00000223799, ENSG00000223867, ENSG00000223935, ENSG00000224032, ENSG00000224043,
ENSG00000224063, ENSG00000224071, ENSG00000224086, ENSG00000224093, ENSG00000224157, ENSG00000224172, ENSG00000224208, ENSG00000224311, ENSG00000224321, ENSG00000224334, ENSG00000224358, ENSG00000224361, ENSG00000224407, ENSG00000224430, ENSG00000224441, ENSG00000224448, ENSG00000224467, ENSG00000224505, ENSG00000224553, ENSG00000224565, ENSG00000224579, ENSG00000224614, ENSG00000224616, ENSG00000224647, ENSG00000224677,
ENSG00000224680, ENSG00000224713, ENSG00000224728, ENSG00000224769, ENSG00000224806, ENSG00000224861, ENSG00000224864, ENSG00000224897, ENSG00000224963, ENSG00000224988, ENSG00000225039, ENSG00000225046, ENSG00000225138, ENSG00000225156, ENSG00000225173, ENSG00000225185, ENSG00000225205, ENSG00000225226, ENSG00000225259, ENSG00000225407, ENSG00000225422, ENSG00000225506, ENSG00000225511, ENSG00000225513, ENSG00000225642,
ENSG00000225670, ENSG00000225673, ENSG00000225675, ENSG00000225711, ENSG00000225720, ENSG00000225727, ENSG00000225741, ENSG00000225760, ENSG00000225806, ENSG00000225814, ENSG00000225840, ENSG00000225850, ENSG00000225880, ENSG00000225969, ENSG00000225978, ENSG00000225979, ENSG00000225981, ENSG00000226036, ENSG00000226061, ENSG00000226142, ENSG00000226160, ENSG00000226183, ENSG00000226200, ENSG00000226212, ENSG00000226314,
ENSG00000226386, ENSG00000226389, ENSG00000226419, ENSG00000226441, ENSG00000226455, ENSG00000226553, ENSG00000226570, ENSG00000226604, ENSG00000226644, ENSG00000226659, ENSG00000226747, ENSG00000226803, ENSG00000226819, ENSG00000226853, ENSG00000226859, ENSG00000226864, ENSG00000226942, ENSG00000226964, ENSG00000226976, ENSG00000227014, ENSG00000227028, ENSG00000227036, ENSG00000227110, ENSG00000227227, ENSG00000227262,
ENSG00000227288, ENSG00000227307, ENSG00000227397, ENSG00000227398, ENSG00000227508, ENSG00000227540, ENSG00000227589, ENSG00000227634, ENSG00000227660, ENSG00000227671, ENSG00000227702, ENSG00000227711, ENSG00000227713, ENSG00000227745, ENSG00000227773, ENSG00000227775, ENSG00000227790, ENSG00000227803, ENSG00000227845, ENSG00000227852, ENSG00000227907, ENSG00000228004, ENSG00000228015, ENSG00000228043, ENSG00000228044,
ENSG00000228082, ENSG00000228144, ENSG00000228174, ENSG00000228175, ENSG00000228201, ENSG00000228218, ENSG00000228225, ENSG00000228242, ENSG00000228262, ENSG00000228265, ENSG00000228274, ENSG00000228283, ENSG00000228288, ENSG00000228293, ENSG00000228305, ENSG00000228323, ENSG00000228327, ENSG00000228350, ENSG00000228360, ENSG00000228393, ENSG00000228404, ENSG00000228432, ENSG00000228485, ENSG00000228616, ENSG00000228624,
ENSG00000228709, ENSG00000228750, ENSG00000228782, ENSG00000228791, ENSG00000228801, ENSG00000228816, ENSG00000228839, ENSG00000228903, ENSG00000228917, ENSG00000228953, ENSG00000228966, ENSG00000229143, ENSG00000229201, ENSG00000229291, ENSG00000229324, ENSG00000229365, ENSG00000229386, ENSG00000229388, ENSG00000229498, ENSG00000229532, ENSG00000229539, ENSG00000229582, ENSG00000229585, ENSG00000229590, ENSG00000229608,
ENSG00000229658, ENSG00000229666, ENSG00000229694, ENSG00000229703, ENSG00000229715, ENSG00000229766, ENSG00000229862, ENSG00000229931, ENSG00000229947, ENSG00000230084, ENSG00000230124, ENSG00000230185, ENSG00000230216, ENSG00000230284, ENSG00000230310, ENSG00000230313, ENSG00000230337, ENSG00000230385, ENSG00000230398, ENSG00000230530, ENSG00000230555, ENSG00000230562, ENSG00000230641, ENSG00000230647, ENSG00000230658,
ENSG00000230671, ENSG00000230710, ENSG00000230821, ENSG00000230866, ENSG00000230882, ENSG00000230899, ENSG00000230953, ENSG00000231020, ENSG00000231130, ENSG00000231154, ENSG00000231160, ENSG00000231167, ENSG00000231170, ENSG00000231188, ENSG00000231208, ENSG00000231294, ENSG00000231304, ENSG00000231369, ENSG00000231381, ENSG00000231392, ENSG00000231424, ENSG00000231441, ENSG00000231471, ENSG00000231544, ENSG00000231579,
ENSG00000231588, ENSG00000231643, ENSG00000231686, ENSG00000231703, ENSG00000231711, ENSG00000231744, ENSG00000231747, ENSG00000231770, ENSG00000231793, ENSG00000231799, ENSG00000231856, ENSG00000231881, ENSG00000231906, ENSG00000231909, ENSG00000232022, ENSG00000232024, ENSG00000232063, ENSG00000232090, ENSG00000232098, ENSG00000232104, ENSG00000232117, ENSG00000232208, ENSG00000232212, ENSG00000232260, ENSG00000232298,
ENSG00000232320, ENSG00000232332, ENSG00000232352, ENSG00000232375, ENSG00000232380, ENSG00000232480, ENSG00000232504, ENSG00000232553, ENSG00000232622, ENSG00000232725, ENSG00000232788, ENSG00000232794, ENSG00000232807, ENSG00000232851, ENSG00000232912, ENSG00000232947, ENSG00000232983, ENSG00000233058, ENSG00000233063, ENSG00000233117, ENSG00000233183, ENSG00000233203, ENSG00000233236, ENSG00000233246, ENSG00000233275,
ENSG00000233327, ENSG00000233396, ENSG00000233492, ENSG00000233509, ENSG00000233529, ENSG00000233626, ENSG00000233664, ENSG00000233695, ENSG00000233723, ENSG00000233797, ENSG00000233806, ENSG00000233825, ENSG00000233827, ENSG00000233830, ENSG00000233858, ENSG00000233871, ENSG00000233915, ENSG00000233937, ENSG00000233962, ENSG00000233966, ENSG00000233998, ENSG00000234036, ENSG00000234043, ENSG00000234062, ENSG00000234142,
ENSG00000234174, ENSG00000234177, ENSG00000234193, ENSG00000234233, ENSG00000234259, ENSG00000234282, ENSG00000234352, ENSG00000234354, ENSG00000234355, ENSG00000234382, ENSG00000234426, ENSG00000234494, ENSG00000234509, ENSG00000234515, ENSG00000234518, ENSG00000234570, ENSG00000234620, ENSG00000234626, ENSG00000234685, ENSG00000234690, ENSG00000234695, ENSG00000234699, ENSG00000234784, ENSG00000234928, ENSG00000235010,
ENSG00000235013, ENSG00000235035, ENSG00000235042, ENSG00000235058, ENSG00000235084, ENSG00000235095, ENSG00000235102, ENSG00000235113, ENSG00000235137, ENSG00000235151, ENSG00000235181, ENSG00000235214, ENSG00000235237, ENSG00000235240, ENSG00000235290, ENSG00000235338, ENSG00000235354, ENSG00000235361, ENSG00000235371, ENSG00000235408, ENSG00000235420, ENSG00000235489, ENSG00000235494, ENSG00000235501, ENSG00000235554,
ENSG00000235674, ENSG00000235685, ENSG00000235738, ENSG00000235785, ENSG00000235790, ENSG00000235910, ENSG00000235911, ENSG00000235944, ENSG00000236008, ENSG00000236021, ENSG00000236053, ENSG00000236107, ENSG00000236153, ENSG00000236172, ENSG00000236200, ENSG00000236246, ENSG00000236255, ENSG00000236269, ENSG00000236318, ENSG00000236333, ENSG00000236347, ENSG00000236408, ENSG00000236514, ENSG00000236519, ENSG00000236527,
ENSG00000236540, ENSG00000236591, ENSG00000236617, ENSG00000236636, ENSG00000236658, ENSG00000236677, ENSG00000236790, ENSG00000236816, ENSG00000236848, ENSG00000236936, ENSG00000237000, ENSG00000237021, ENSG00000237054, ENSG00000237057, ENSG00000237092, ENSG00000237194, ENSG00000237200, ENSG00000237206, ENSG00000237263, ENSG00000237265, ENSG00000237298, ENSG00000237301, ENSG00000237347, ENSG00000237352, ENSG00000237398,
ENSG00000237436, ENSG00000237438, ENSG00000237499, ENSG00000237584, ENSG00000237590, ENSG00000237601, ENSG00000237661, ENSG00000237753, ENSG00000237775, ENSG00000237786, ENSG00000237797, ENSG00000237833, ENSG00000237854, ENSG00000237861, ENSG00000237863, ENSG00000237864, ENSG00000237879, ENSG00000237940, ENSG00000237945, ENSG00000237947, ENSG00000237955, ENSG00000237980, ENSG00000238018, ENSG00000238045, ENSG00000238059,
ENSG00000238063, ENSG00000238094, ENSG00000238123, ENSG00000238132, ENSG00000238164, ENSG00000238166, ENSG00000238266, ENSG00000238275, ENSG00000238290, ENSG00000239332, ENSG00000239392, ENSG00000239443, ENSG00000239793, ENSG00000239899, ENSG00000239911, ENSG00000239941, ENSG00000239944, ENSG00000239969, ENSG00000240163, ENSG00000240180, ENSG00000240429, ENSG00000240535, ENSG00000240759, ENSG00000240790, ENSG00000240875,
ENSG00000240919, ENSG00000241362, ENSG00000241439, ENSG00000241456, ENSG00000241621, ENSG00000241690, ENSG00000242073, ENSG00000242147, ENSG00000242198, ENSG00000242242, ENSG00000242337, ENSG00000242444, ENSG00000242687, ENSG00000242759, ENSG00000242908, ENSG00000242953, ENSG00000243016, ENSG00000243024, ENSG00000243193, ENSG00000243243, ENSG00000243280, ENSG00000243479, ENSG00000243501, ENSG00000243680, ENSG00000243686,
ENSG00000243781, ENSG00000243974, ENSG00000244036, ENSG00000244153, ENSG00000244255, ENSG00000244513, ENSG00000244560, ENSG00000244573, ENSG00000244627, ENSG00000244879, ENSG00000245059, ENSG00000245281, ENSG00000245322, ENSG00000245330, ENSG00000245552, ENSG00000245662, ENSG00000245694, ENSG00000245750, ENSG00000245904, ENSG00000245958, ENSG00000246095, ENSG00000246250, ENSG00000246263, ENSG00000246323, ENSG00000246334,
ENSG00000246560, ENSG00000246627, ENSG00000246877, ENSG00000246889, ENSG00000247199, ENSG00000247311, ENSG00000247317, ENSG00000247324, ENSG00000247373, ENSG00000247570, ENSG00000247699, ENSG00000247735, ENSG00000247844, ENSG00000248092, ENSG00000248101, ENSG00000248118, ENSG00000248235, ENSG00000248275, ENSG00000248278, ENSG00000248305, ENSG00000248334, ENSG00000248503, ENSG00000248577, ENSG00000248587, ENSG00000248668,
ENSG00000248693, ENSG00000248873, ENSG00000248884, ENSG00000248925, ENSG00000248949, ENSG00000248993, ENSG00000248999, ENSG00000249085, ENSG00000249141, ENSG00000249157, ENSG00000249212, ENSG00000249237, ENSG00000249240, ENSG00000249266, ENSG00000249360, ENSG00000249363, ENSG00000249406, ENSG00000249410, ENSG00000249494, ENSG00000249540, ENSG00000249565, ENSG00000249623, ENSG00000249650, ENSG00000249669, ENSG00000249673
